Organism: Homo sapiens
Source: Harmonizome dataset GO Biological Process Annotations 2025
Set type: biological process
Association: gene-biological process associations from curated gene annotations
Measurement: association by literature curation

Genes (9):
- AKIRIN2 (akirin 2)
- CD81 (CD81 molecule)
- EIF2AK4 (eukaryotic translation initiation factor 2 alpha kinase 4)
- FADD (Fas associated via death domain)
- IL6ST (interleukin 6 cytokine family signal transducer)
- PYCARD (PYD and CARD domain containing)
- SASH3 (SAM and SH3 domain containing 3)
- SIRT1 (sirtuin 1)
- SKAP1 (src kinase associated phosphoprotein 1)

Gene list: positive regulation of adaptive immune response
Any process that activates or increases the frequency, rate, or extent of an adaptive immune response. (Gene Ontology, GO_0002821)
Link: http://amigo.geneontology.org/amigo/term/GO:0002821
